# hypodermis (part 3 of 4)

Organism: Caenorhabditis elegans
Source: Alliance of Genome Resources curated wild-type expression
Further genes annotated only to more specific terms: 529

Epidermal layer.

Genes expressed here, continued:
- R12E2.7: (Nematoda Life Stage, in situ reporter) PMID:11997343
- upp-1: (Nematoda Life Stage, in situ reporter) PMID:19645718
- akt-2: (Nematoda Life Stage, in situ reporter) PMID:9716402
- atg-18: (larva Ce, in situ reporter) PMID:31204564; (Nematoda Life Stage, in situ reporter) PMID:15338614; 1 more
- tmem-189: (Nematoda Life Stage, in situ reporter) PMID:15338614
- ral-1: (Nematoda Life Stage, in situ reporter) PMID:26459596
- W09C5.1: (Nematoda Life Stage, in situ reporter) PMID:15338614
- col-41: (L3 larva Ce, in situ reporter) PMID:25711168; (L4 larva Ce, in situ reporter) PMID:25711168
- tre-4: (Nematoda Life Stage, in situ reporter) PMID:23312285; (Nematoda Life Stage, in situ reporter) PMID:15338614
- ddr-1: (Nematoda Life Stage, in situ reporter) PMID:23147028
- ppm-1.A: (Nematoda Life Stage, in situ reporter) PMID:15338614
- idh-1: (Nematoda Life Stage, in situ reporter) PMID:15338614
- wip-1 (WH2 domain-containing protein): (Nematoda Life Stage, immunohistochemistry) PMID:16378591
- set-2: (Nematoda Life Stage, in situ reporter) PMID:17967446; (Nematoda Life Stage, RNA in situ) PMID:29702639
- dhs-19: (Nematoda Life Stage, in situ reporter) PMID:15338614
- bpnt-1: (Nematoda Life Stage, in situ reporter) PMID:15338614
- mig-5: (Nematoda Life Stage, in situ reporter) PMID:16899238
- sre-53: (Nematoda Life Stage, in situ reporter) PMID:15338614
- ngat-1: (elongating embryo Ce, in situ reporter) PMID:28817611; (fully-elongated embryo Ce, in situ reporter) PMID:28817611; 1 more
- evl-20: (Nematoda Life Stage, in situ reporter) PMID:12015966
- Y61A9LA.1: (Nematoda Life Stage, in situ reporter) PMID:11997343
- cht-5: (3-fold embryo Ce, in situ reporter) PMID:12387846
- vpr-1: (Nematoda Life Stage, in situ reporter) PMID:22264801
- pxn-1: (Nematoda Life Stage, in situ reporter) PMID:25475546
- epn-1: (Nematoda Life Stage, in situ reporter) PMID:23861060; (Nematoda Life Stage, in situ reporter) PMID:15338614
- cbp-1: (Nematoda Life Stage, in situ reporter) PMID:15338614; (Nematoda Life Stage, in situ reporter) PMID:31419472
- rpl-24: (Nematoda Life Stage, in situ reporter) PMID:15338614
- grl-15 (Ground-like domain-containing protein): (Nematoda Life Stage, in situ reporter) PMID:15338614; (Nematoda Life Stage, in situ reporter) PMID:17076889
- lam-3: (Nematoda Life Stage, in situ reporter) PMID:12783803
- ceh-83: (Nematoda Life Stage, in situ reporter) PMID:17244357
- metl-1: (Nematoda Life Stage, in situ reporter) PMID:15338614
- nas-37: (Nematoda Life Stage, in situ reporter) PMID:15539494; (Nematoda Life Stage, in situ reporter) PMID:15338614; 1 more
- aak-2: (Nematoda Life Stage, in situ reporter) PMID:23213370; (Nematoda Life Stage, in situ reporter) PMID:19052547; 1 more
- pssy-1: (Nematoda Life Stage, in situ reporter) PMID:15338614
- nhx-8: (Nematoda Life Stage, in situ reporter) PMID:15338614; (Nematoda Life Stage, in situ reporter) PMID:12021279
- puf-8: (Nematoda Life Stage, in situ reporter) PMID:16908630
- pals-2: (Nematoda Life Stage, in situ reporter) PMID:29103937
- ntl-2.1: (Nematoda Life Stage, in situ reporter) PMID:15338614
- ari-1.1 (E3 ubiquitin-protein ligase ari-1.1): (Nematoda Life Stage, in situ reporter) PMID:16457801
- srz-94: (Nematoda Life Stage, in situ reporter) PMID:29293491; (Nematoda Life Stage, in situ reporter) PMID:15338614
- rpn-7: (Nematoda Life Stage, in situ reporter) PMID:26828939; (Nematoda Life Stage, in situ reporter) PMID:15338614
- cal-2: (Nematoda Life Stage, in situ reporter) PMID:34549172
- C05D11.5: (Nematoda Life Stage, in situ reporter) PMID:15338614
- bath-38: (Nematoda Life Stage, in situ reporter) PMID:11997343
- myrf-1: (L1 larva Ce, expression assay) PMID:33950834
- R07E5.4: (Nematoda Life Stage, in situ reporter) PMID:15338614
- dlc-1: (Nematoda Life Stage, in situ reporter) PMID:31624276
- cdo-1: (Nematoda Life Stage, in situ reporter) PMID:15338614
- manf-1: (Nematoda Life Stage, in situ reporter) PMID:29497057
- M106.3: (Nematoda Life Stage, in situ reporter) PMID:15338614
- grl-21: (Nematoda Life Stage, in situ reporter) PMID:17076889; (Nematoda Life Stage, in situ reporter) PMID:15338614
- K02D10.1 (Glycerol-3-phosphate phosphatase;Putative NipSnap protein K02D10.1): (Nematoda Life Stage, in situ reporter) PMID:7581455
- sft-4: (Nematoda Life Stage, in situ reporter) PMID:15338614; (Nematoda Life Stage, in situ reporter) PMID:15533247
- Y56A3A.7: (Nematoda Life Stage, in situ reporter) PMID:20226079
- let-363: (Nematoda Life Stage, in situ reporter) PMID:29515755
- clr-1: (Nematoda Life Stage, expression assay) PMID:28634272; (Nematoda Life Stage, in situ reporter) PMID:26968353
- catp-8: (Nematoda Life Stage, expression assay) PMID:34197450; (Nematoda Life Stage, expression assay) PMID:34706230
- egl-27: (Nematoda Life Stage, in situ reporter) PMID:21177963; (L3 larva Ce, in situ reporter) PMID:22901814; 1 more
- T28C6.7: (Nematoda Life Stage, in situ reporter) PMID:15338614
- lat-1: (Nematoda Life Stage, in situ reporter) PMID:15338614
- mig-23: (Nematoda Life Stage, in situ reporter) PMID:15338614
- pitr-1: (Nematoda Life Stage, in situ reporter) PMID:27449055
- tag-250: (Nematoda Life Stage, in situ reporter) PMID:11997343
- twf-2 (Twinfilin): (adult Ce, in situ reporter) PMID:20226563; (larva Ce, in situ reporter) PMID:20226563
- eif-1: (Nematoda Life Stage, in situ reporter) PMID:15338614
- cyp-13A8: (Nematoda Life Stage, in situ reporter) PMID:32103012
- igdb-2: (Nematoda Life Stage, in situ reporter) PMID:11997343
- acbp-3: (Nematoda Life Stage, in situ reporter) PMID:21539519
- viln-1 (HP domain-containing protein): (Nematoda Life Stage, in situ reporter) PMID:15338614; (Nematoda Life Stage, in situ reporter) PMID:11997343
- let-767: (Nematoda Life Stage, in situ reporter) PMID:38551495; (Nematoda Life Stage, expression assay) PMID:18390550
- arx-7 (Actin-related protein 2/3 complex subunit 5): (Nematoda Life Stage, immunohistochemistry) PMID:12640035
- pes-7: (larva Ce, in situ reporter) PMID:32101740; (Nematoda Life Stage, in situ reporter) PMID:15338614; 1 more
- gck-3: (Nematoda Life Stage, in situ reporter) PMID:17596296
- lep-2: (all stages Ce, in situ reporter) PMID:26811380
- F26F4.6: (Nematoda Life Stage, in situ reporter) PMID:15338614
- srxa-14: (Nematoda Life Stage, in situ reporter) PMID:15338614; (Nematoda Life Stage, in situ reporter) PMID:29293491
- lbp-5: (Nematoda Life Stage, in situ reporter) PMID:21697096
- glb-10: (Nematoda Life Stage, in situ reporter) PMID:21611156
- sydn-1: (Nematoda Life Stage, immunohistochemistry) PMID:28087624
- hrg-10: (Nematoda Life Stage, in situ reporter) PMID:36261532
- pud-1.2: (Nematoda Life Stage, in situ reporter) PMID:23799143
- suro-1: (Nematoda Life Stage, in situ reporter) PMID:21094156
- cwc-15: (Nematoda Life Stage, in situ reporter) PMID:21611156
- lin-36: (Nematoda Life Stage, in situ reporter) PMID:10393123
- noah-1: (Nematoda Life Stage, expression assay) PMID:37129010; (Nematoda Life Stage, expression assay) PMID:28526752
- sulp-7: (Nematoda Life Stage, in situ reporter) PMID:15814591
- rpl-34: (Nematoda Life Stage, in situ reporter) PMID:15338614
- apa-2: (Nematoda Life Stage, in situ reporter) PMID:16049479
- eri-7: (Nematoda Life Stage, in situ reporter) PMID:18784652
- nmt-1: (Nematoda Life Stage, in situ reporter) PMID:15338614
- atp-2: (Nematoda Life Stage, in situ reporter) PMID:15338614
- srr-4: (Nematoda Life Stage, in situ reporter) PMID:29293491
- pan-1: (Nematoda Life Stage, in situ reporter) PMID:23682709; (Nematoda Life Stage, in situ reporter) PMID:22138642
- lin-26 (Transcription factor lin-26): (Nematoda Life Stage, immunohistochemistry) PMID:28135265; (Nematoda Life Stage, immunohistochemistry) PMID:8787733
- rol-3: (Nematoda Life Stage, in situ reporter) PMID:23733356; (Nematoda Life Stage, in situ reporter) PMID:15338614
- mlt-9: (Nematoda Life Stage, in situ reporter) PMID:16122351
- gsr-1: (Nematoda Life Stage, in situ reporter) PMID:27117030; (Nematoda Life Stage, in situ reporter) PMID:21199936
- cct-4: (Nematoda Life Stage, in situ reporter) PMID:36607310
- nlp-26: (Nematoda Life Stage, in situ reporter) PMID:11717458
- abcf-2: (Nematoda Life Stage, in situ reporter) PMID:15338614
- rheb-1: (all stages Ce, in situ reporter) PMID:29515755
- F41E7.9: (Nematoda Life Stage, in situ reporter) PMID:15338614
- nlp-23: (Nematoda Life Stage, in situ reporter) PMID:11717458
- nhr-3: (Nematoda Life Stage, in situ reporter) PMID:18284693; (Nematoda Life Stage, in situ reporter) PMID:17244357
- col-40: (Nematoda Life Stage, in situ reporter) PMID:29167374
- rnf-5 (E3 ubiquitin ligase rnf-5;RING finger protein 5;RING-type E3 ubiquitin transferase): (Nematoda Life Stage, in situ reporter) PMID:32981418
- sra-2: (Nematoda Life Stage, in situ reporter) PMID:15338614
- elt-3: (L2 larva Ce, in situ reporter) PMID:22901814; (L3 larva Ce, in situ reporter) PMID:22901814; 4 more
- npax-2: (Nematoda Life Stage, in situ reporter) PMID:17244357
- rps-4: (Nematoda Life Stage, in situ reporter) PMID:15338614
- mau-8: (Nematoda Life Stage, immunohistochemistry) PMID:16580661
- fkh-9: (Nematoda Life Stage, in situ reporter) PMID:23586691
- unc-71: (Nematoda Life Stage, immunohistochemistry) PMID:8970152; (Nematoda Life Stage, RNA in situ) PMID:8970152
- igcm-2: (Nematoda Life Stage, in situ reporter) PMID:19341471
- F54C9.7: (Nematoda Life Stage, in situ reporter) PMID:11997343
- cnc-2: (Nematoda Life Stage, in situ reporter) PMID:19198592
- rfl-1: (Nematoda Life Stage, in situ reporter) PMID:15338614
- nhx-3: (Nematoda Life Stage, in situ reporter) PMID:12021279
- rab-1 (RAB family): (Nematoda Life Stage, in situ reporter) PMID:15338614
- glf-1 (Amine oxidase domain-containing protein): (Nematoda Life Stage, in situ reporter) PMID:19751718
- ins-4: (Nematoda Life Stage, in situ reporter) PMID:34634043; (Nematoda Life Stage, in situ reporter) PMID:23539137
- cima-1: (Nematoda Life Stage, in situ reporter) PMID:23870123
- kin-18: (Nematoda Life Stage, in situ reporter) PMID:15338614
- cox-6C: (larva Ce, in situ reporter) PMID:20226563; (adult Ce, in situ reporter) PMID:20226563; 1 more
- mir-79: (Nematoda Life Stage, in situ reporter) PMID:24052309
- vab-3: (Nematoda Life Stage, RNA in situ) PMID:37725647
- srab-21: (Nematoda Life Stage, in situ reporter) PMID:15338614
- kin-29: (Nematoda Life Stage, in situ reporter) PMID:11832225; (Nematoda Life Stage, in situ reporter) PMID:31619445
- acl-4: (Nematoda Life Stage, in situ reporter) PMID:15338614
- eat-6: (Nematoda Life Stage, in situ reporter) PMID:18599311
- pak-2: (Nematoda Life Stage, in situ reporter) PMID:15338614
- mvb-12: (Nematoda Life Stage, in situ reporter) PMID:24098140
- grd-3: (Nematoda Life Stage, in situ reporter) PMID:10523520
- toe-4: (Nematoda Life Stage, in situ reporter) PMID:15338614
- abts-1: (Nematoda Life Stage, in situ reporter) PMID:15814591; (Nematoda Life Stage, in situ reporter) PMID:15338614
- srbc-58: (Nematoda Life Stage, in situ reporter) PMID:15338614; (Nematoda Life Stage, in situ reporter) PMID:29293491
- sra-39: (Nematoda Life Stage, in situ reporter) PMID:15338614
- din-1: (Nematoda Life Stage, in situ reporter) PMID:15314028
- rin-1: (Nematoda Life Stage, in situ reporter) PMID:23900541
- dmd-4: (adult hermaphrodite Ce, in situ reporter) PMID:22901814
- mml-1: (Nematoda Life Stage, in situ reporter) PMID:17826759
- pdi-3: (Nematoda Life Stage, in situ reporter) PMID:12424233; (Nematoda Life Stage, immunohistochemistry) PMID:12424233
- rab-10: (Nematoda Life Stage, in situ reporter) PMID:16394106
- gob-1: (Nematoda Life Stage, in situ reporter) PMID:16197937
- exc-4 (Chloride intracellular channel exc-4): (Nematoda Life Stage, in situ reporter) PMID:14684823; (Nematoda Life Stage, in situ reporter) PMID:16737711
- F58H1.2: (Nematoda Life Stage, in situ reporter) PMID:19543383
- far-3: (Nematoda Life Stage, in situ reporter) PMID:18636113; (Nematoda Life Stage, in situ reporter) PMID:15338614
- vha-19: (Nematoda Life Stage, in situ reporter) PMID:22768351
- hinf-1 (C2H2-type domain-containing protein): (Nematoda Life Stage, in situ reporter) PMID:15338614
- smn-1: (Nematoda Life Stage, in situ reporter) PMID:10545592
- oac-59: (Nematoda Life Stage, in situ reporter) PMID:21740898
- dpy-5: (Nematoda Life Stage, in situ reporter) PMID:16649143
- tsp-12: (all stages Ce, expression assay) PMID:28068334
- ldb-1 (LIM domain-binding protein 1;LIM interaction domain-containing protein): (Nematoda Life Stage, in situ reporter) PMID:17244357
- cah-5: (Nematoda Life Stage, in situ reporter) PMID:22245567
- maph-1.1: (Nematoda Life Stage, expression assay) PMID:27506200
- tag-123: (Nematoda Life Stage, in situ reporter) PMID:15533247; (Nematoda Life Stage, in situ reporter) PMID:15338614
- vab-9: (Nematoda Life Stage, in situ reporter) PMID:12819787
- ZK512.2: (Nematoda Life Stage, in situ reporter) PMID:15338614
- nurf-1: (Nematoda Life Stage, in situ reporter) PMID:23586691
- lrp-1: (Nematoda Life Stage, in situ reporter) PMID:15338614
- hsp-3: (Nematoda Life Stage, in situ reporter) PMID:26430702; (Nematoda Life Stage, in situ reporter) PMID:18458060
- hmg-11: (Nematoda Life Stage, in situ reporter) PMID:15338614
- snx-1: (Nematoda Life Stage, in situ reporter) PMID:19763082; (Nematoda Life Stage, in situ reporter) PMID:20133524
- hosl-1: (Nematoda Life Stage, in situ reporter) PMID:15338614
- kin-2: (Nematoda Life Stage, in situ reporter) PMID:27496951
- ptps-1: (Nematoda Life Stage, in situ reporter) PMID:25808955
- cex-2: (Nematoda Life Stage, in situ reporter) PMID:15338614
- flor-1: (Nematoda Life Stage, RNA in situ) PMID:37725647; (Nematoda Life Stage, in situ reporter) PMID:37725647
- grl-4: (Nematoda Life Stage, in situ reporter) PMID:17076889
- ZK637.6: (Nematoda Life Stage, in situ reporter) PMID:23485825
- mir-238: (Nematoda Life Stage, in situ reporter) PMID:38011256
- atg-9: (Nematoda Life Stage, expression assay) PMID:34799570
- ctsa-1.1: (Nematoda Life Stage, in situ reporter) PMID:15338614
- vha-5: (Nematoda Life Stage, in situ reporter) PMID:11441002
- rsr-1: (Nematoda Life Stage, in situ reporter) PMID:11997343
- chup-1: (Nematoda Life Stage, in situ reporter) PMID:15533247; (Nematoda Life Stage, in situ reporter) PMID:15338614
- ddx-17: (Nematoda Life Stage, in situ reporter) PMID:15338614
- bus-5: (Nematoda Life Stage, in situ reporter) PMID:36911920
- duxl-1: (Nematoda Life Stage, in situ reporter) PMID:15338614
- wts-1: (Nematoda Life Stage, in situ reporter) PMID:19605499
- mfb-1: (Nematoda Life Stage, in situ reporter) PMID:15338614
- adss-1 (Adenylosuccinate synthetase): (Nematoda Life Stage, in situ reporter) PMID:15338614
- pah-1: (Nematoda Life Stage, immunohistochemistry) PMID:10928216; (Nematoda Life Stage, in situ reporter) PMID:10928216
- rle-1: (Nematoda Life Stage, in situ reporter) PMID:15338614
- mir-55: (Nematoda Life Stage, in situ reporter) PMID:20421599
- mom-5: (Nematoda Life Stage, in situ reporter) PMID:15620652
- nhr-25: (Nematoda Life Stage, RNA in situ) PMID:10971653; (Nematoda Life Stage, in situ reporter) PMID:24097988; 3 more
- Y40B1B.7: (Nematoda Life Stage, in situ reporter) PMID:21611156; (Nematoda Life Stage, in situ reporter) PMID:15338614
- oga-1: (Nematoda Life Stage, in situ reporter) PMID:15338614
- dao-5: (Nematoda Life Stage, in situ reporter) PMID:24722283
- mir-58.1: (all stages Ce, in situ reporter) PMID:20226079
- mig-17: (Nematoda Life Stage, immunohistochemistry) PMID:17491590
- vab-19: (Nematoda Life Stage, immunohistochemistry) PMID:14534136
- col-129: (Nematoda Life Stage, in situ reporter) PMID:15338614
- sel-9 (Suppressor/enhancer of lin-12 protein 9): (Nematoda Life Stage, in situ reporter) PMID:15338614
- rab-6.2: (Nematoda Life Stage, in situ reporter) PMID:22213799
- R07E5.7: (Nematoda Life Stage, in situ reporter) PMID:21611156; (Nematoda Life Stage, in situ reporter) PMID:15338614
- wrn-1: (Nematoda Life Stage, immunohistochemistry) PMID:15115755
- asna-1: (Nematoda Life Stage, in situ reporter) PMID:17289575
- cfim-2: (Nematoda Life Stage, in situ reporter) PMID:15338614
- set-10 (MYND-type domain-containing protein): (Nematoda Life Stage, RNA in situ) PMID:29702639
- W09G3.7 (Williams-Beuren syndrome chromosomal region 16 protein;uncharacterized protein): (Nematoda Life Stage, in situ reporter) PMID:24098140
- lbp-1: (Nematoda Life Stage, in situ reporter) PMID:15338614
- kel-3: (Nematoda Life Stage, in situ reporter) PMID:15338614
- pinn-1: (Nematoda Life Stage, in situ reporter) PMID:15338614
- lrk-1: (Nematoda Life Stage, in situ reporter) PMID:17346966
- picd-1: (larva Ce, in situ reporter) PMID:35835800
- mek-1: (Nematoda Life Stage, in situ reporter) PMID:18809575
- maph-9: (Nematoda Life Stage, in situ reporter) PMID:15338614
- gap-3: (Nematoda Life Stage, in situ reporter) PMID:18805410
- puf-9 (PUM-HD domain-containing protein): (Nematoda Life Stage, in situ reporter) PMID:17412319
- epg-5 (Ectopic P granules protein 5): (larva Ce, in situ reporter) PMID:31204564; (adult Ce, in situ reporter) PMID:31204564
- nuo-6: (Nematoda Life Stage, in situ reporter) PMID:20346072
- ZK632.4: (Nematoda Life Stage, in situ reporter) PMID:15338614
- Y6B3B.1: (Nematoda Life Stage, in situ reporter) PMID:11997343
- ccm-3: (Nematoda Life Stage, in situ reporter) PMID:15338614
- sup-24: (adult Ce, in situ reporter) PMID:27560950; (L4 larva Ce, in situ reporter) PMID:27560950
- nhr-79: (Nematoda Life Stage, in situ reporter) PMID:34237064
- mef-2: (Nematoda Life Stage, immunohistochemistry) PMID:10882527
- mage-1: (Nematoda Life Stage, in situ reporter) PMID:11997343
- ceh-88: (Nematoda Life Stage, in situ reporter) PMID:15338614; (Nematoda Life Stage, in situ reporter) PMID:11997343
- mrp-6: (Nematoda Life Stage, in situ reporter) PMID:15338614
- Y71F9AL.9: (Nematoda Life Stage, in situ reporter) PMID:15338614
- eat-17: (Nematoda Life Stage, in situ reporter) PMID:15338614
- mep-1: (Nematoda Life Stage, in situ reporter) PMID:15338614; (Nematoda Life Stage, in situ reporter) PMID:12088146
- set-3: (Nematoda Life Stage, RNA in situ) PMID:29702639
- uig-1: (Nematoda Life Stage, in situ reporter) PMID:15338614
- nhr-42: (Nematoda Life Stage, in situ reporter) PMID:17244357
- plst-1: (embryo Ce, expression assay) PMID:28400443
- nhr-68: (Nematoda Life Stage, in situ reporter) PMID:17244357; (Nematoda Life Stage, in situ reporter) PMID:11997343
- dnj-20: (Nematoda Life Stage, in situ reporter) PMID:15338614
- hex-2: (Nematoda Life Stage, in situ reporter) PMID:17636254
- hyl-2: (Nematoda Life Stage, in situ reporter) PMID:19372430
- cuti-1: (Nematoda Life Stage, in situ reporter) PMID:19357781
- abhd-5.2: (dauer larva Ce, in situ reporter) PMID:26083785
- gst-4: (Nematoda Life Stage, in situ reporter) PMID:12757851
- mxl-2: (Nematoda Life Stage, in situ reporter) PMID:17826759
- shc-1: (Nematoda Life Stage, in situ reporter) PMID:18832074; (Nematoda Life Stage, in situ reporter) PMID:18809575; 1 more
- ttm-1: (Nematoda Life Stage, in situ reporter) PMID:23717214
- hrg-2: (Nematoda Life Stage, in situ reporter) PMID:22303006
- sqt-3: (Nematoda Life Stage, immunohistochemistry) PMID:16452136
- yap-1: (Nematoda Life Stage, in situ reporter) PMID:23396260
- lin-44: (Nematoda Life Stage, in situ reporter) PMID:17719547
- arr-1: (Nematoda Life Stage, in situ reporter) PMID:15338614
- ets-4: (Nematoda Life Stage, in situ reporter) PMID:20862312
- acox-1.1: (Nematoda Life Stage, in situ reporter) PMID:20610393; (Nematoda Life Stage, in situ reporter) PMID:38520690
- ebp-2: (adult Ce, in situ reporter) PMID:20226563; (larva Ce, in situ reporter) PMID:20226563
- nid-1: (Nematoda Life Stage, expression assay) PMID:32550405
- cyd-1: (Nematoda Life Stage, in situ reporter) PMID:10518501
- sup-33: (L4 larva Ce, in situ reporter) PMID:27560950
- pxf-1: (Nematoda Life Stage, in situ reporter) PMID:15525675
- hel-1 (Spliceosome RNA helicase DDX39B homolog): (all stages Ce, in situ reporter) PMID:26195740
- fkb-3: (Nematoda Life Stage, in situ reporter) PMID:17339317
- crld-1: (Nematoda Life Stage, expression assay) PMID:30407909
- mrp-5 (Multidrug resistance-associated protein 5): (Nematoda Life Stage, in situ reporter) PMID:11997343; (Nematoda Life Stage, in situ reporter) PMID:15522294; 1 more
- srt-20 (Serpentine Receptor, class T): (Nematoda Life Stage, in situ reporter) PMID:15338614
- sir-2.1: (Nematoda Life Stage, in situ reporter) PMID:19896965; (Nematoda Life Stage, in situ reporter) PMID:16280150
- Y59C2A.2: (Nematoda Life Stage, in situ reporter) PMID:15338614
- vab-7: (Nematoda Life Stage, RNA in situ) PMID:8654927
- eif-2Bepsilon: (Nematoda Life Stage, in situ reporter) PMID:15338614
- nhr-65: (Nematoda Life Stage, in situ reporter) PMID:17244357
- xrn-1: (Nematoda Life Stage, in situ reporter) PMID:14681585
- rom-1: (Nematoda Life Stage, in situ reporter) PMID:15338614
- mua-3: (Nematoda Life Stage, immunohistochemistry) PMID:11470828
- sdn-1: (Nematoda Life Stage, in situ reporter) PMID:16176946; (Nematoda Life Stage, in situ reporter) PMID:28576860
- sec-8: (Nematoda Life Stage, in situ reporter) PMID:26459596
- abtm-1: (Nematoda Life Stage, in situ reporter) PMID:21464130
- grl-10: (Nematoda Life Stage, in situ reporter) PMID:15338614
- ddx-19: (Nematoda Life Stage, in situ reporter) PMID:15338614
- acdh-2: (Nematoda Life Stage, in situ reporter) PMID:26430702
- ifc-2: (Nematoda Life Stage, immunohistochemistry) PMID:12204276
- aco-1: (Nematoda Life Stage, in situ reporter) PMID:11997343; (Nematoda Life Stage, in situ reporter) PMID:12438312
- lin-59: (Nematoda Life Stage, RNA in situ) PMID:29702639
- nhr-133: (Nematoda Life Stage, in situ reporter) PMID:17244357
- frl-1: (Nematoda Life Stage, in situ reporter) PMID:15338614
- snap-29: (Nematoda Life Stage, in situ reporter) PMID:21545795
- let-418: (Nematoda Life Stage, in situ reporter) PMID:11076750
- eff-1: (bean embryo Ce, immunohistochemistry) PMID:26854231; (Nematoda Life Stage, in situ reporter) PMID:15753035; 1 more
- xpf-1: (Nematoda Life Stage, expression assay) PMID:33440146
- dhhc-4: (Nematoda Life Stage, in situ reporter) PMID:15338614
- got-1.2: (Nematoda Life Stage, in situ reporter) PMID:15338614
- F09E5.3: (Nematoda Life Stage, in situ reporter) PMID:15338614
- ing-3: (Nematoda Life Stage, in situ reporter) PMID:19015549
- nck-1: (Nematoda Life Stage, in situ reporter) PMID:21443870
- dnj-27: (Nematoda Life Stage, in situ reporter) PMID:23641861
- col-43: (Nematoda Life Stage, in situ reporter) PMID:15808856
- nrd-1 (CID domain-containing protein): (Nematoda Life Stage, in situ reporter) PMID:15338614
- set-4 (Histone-lysine N-methyltransferase Suv4-20): (Nematoda Life Stage, RNA in situ) PMID:29702639
- pgph-2: (Nematoda Life Stage, in situ reporter) PMID:15338614
- F10C2.5: (Nematoda Life Stage, in situ reporter) PMID:35192599
- ptp-3: (Nematoda Life Stage, immunohistochemistry) PMID:11959824
- osm-11: (Nematoda Life Stage, in situ reporter) PMID:18700817
- bcl-7: (adult Ce, in situ reporter) PMID:25569233; (larva Ce, in situ reporter) PMID:25569233; 1 more
- unc-23: (adult Ce, in situ reporter) PMID:26435886
- baz-2: (Nematoda Life Stage, in situ reporter)
- ztf-6: (Nematoda Life Stage, in situ reporter) PMID:17244357; (Nematoda Life Stage, in situ reporter) PMID:16777607
- vglu-2: (dauer larva Ce, expression assay) PMID:31776169
- pals-26: (Nematoda Life Stage, in situ reporter) PMID:15338614
- sax-3: (Nematoda Life Stage, in situ reporter) PMID:9458046; (Nematoda Life Stage, in situ reporter) PMID:16033794
- hadb-1: (Nematoda Life Stage, in situ reporter) PMID:15338614
- chn-1: (Nematoda Life Stage, in situ reporter) PMID:15294159
- srap-1: (Nematoda Life Stage, in situ reporter) PMID:23733356
- ins-27: (Nematoda Life Stage, in situ reporter) PMID:23539137
- unc-62: (Nematoda Life Stage, in situ reporter) PMID:19643105; (Nematoda Life Stage, in situ reporter) PMID:23468654; 1 more
- C30F12.2: (Nematoda Life Stage, in situ reporter) PMID:15338614
- mct-3: (Nematoda Life Stage, in situ reporter) PMID:11997343
- iscu-1 (NIF system FeS cluster assembly NifU N-terminal domain-containing protein): (Nematoda Life Stage, in situ reporter) PMID:33527323
- tbx-8: (Nematoda Life Stage, in situ reporter) PMID:15102704
- ech-1.2: (Nematoda Life Stage, in situ reporter) PMID:15338614
- F47B8.3: (Nematoda Life Stage, in situ reporter) PMID:18284693; (Nematoda Life Stage, in situ reporter) PMID:11997343
- sago-1: (Nematoda Life Stage, expression assay) PMID:36790166
- mir-53: (Nematoda Life Stage, in situ reporter) PMID:20421599
- nrde-3: (Nematoda Life Stage, expression assay) PMID:36790166
- nas-38 (Zinc metalloproteinase nas-38): (Nematoda Life Stage, in situ reporter) PMID:15338614
- Y82E9BR.3: (all stages Ce, in situ reporter) PMID:30287841; (Nematoda Life Stage, in situ reporter) PMID:30287841
- tre-5: (Nematoda Life Stage, in situ reporter) PMID:15338614
- F13B12.1: (Nematoda Life Stage, in situ reporter) PMID:15338614; (Nematoda Life Stage, in situ reporter) PMID:21611156
- adk-1: (Nematoda Life Stage, in situ reporter) PMID:15338614
- fmo-3: (Nematoda Life Stage, in situ reporter) PMID:15716098; (Nematoda Life Stage, in situ reporter) PMID:15338614
- mig-38: (Nematoda Life Stage, in situ reporter) PMID:15338614
- atx-3: (Nematoda Life Stage, in situ reporter) PMID:17234717; (Nematoda Life Stage, in situ reporter) PMID:15338614
- lin-22: (Nematoda Life Stage, in situ reporter) PMID:15338614; (Nematoda Life Stage, in situ reporter) PMID:29108019
- hst-2 (Heparan sulfate 2-O-sulfotransferase hst-2): (Nematoda Life Stage, in situ reporter) PMID:15003172; (Nematoda Life Stage, in situ reporter) PMID:15671174
- cct-1: (Nematoda Life Stage, in situ reporter) PMID:9434769
- cct-2: (Nematoda Life Stage, in situ reporter) PMID:15338614
- nmy-1: (Nematoda Life Stage, immunohistochemistry) PMID:14522875

Identifier: WBbt:0005733
Parent terms: is a Tissue; part of epithelial system
Child terms with annotated genes: anterior hypodermis (102); rectal epithelium (213); hook hypodermis (3); tail hypodermis (114); hypodermal cell (798)
